Organism: Mus musculus
Source: Gene Ontology annotations
Aspect: biological process
Evidence codes: IDA direct assay

Genes annotated directly (1):
- Clec4b2 (C-type lectin domain family 4, member b2): acts upstream of or within, IDA PMID:19786536

Further genes annotated to more specific terms (11):
Ccl19, Ccl21a, Ccr7, Cd74, Fam3d, Nod1, Nod2, Pycard, Slc11a1, Tap2, Trem2

GO term: positive regulation of antigen processing and presentation
Any process that activates or increases the frequency, rate, or extent of antigen processing and presentation.
Identifier: GO:0002579
Synonyms: up regulation of antigen processing and presentation; up-regulation of antigen processing and presentation; upregulation of antigen processing and presentation
Parent terms: is a regulation of antigen processing and presentation; is a positive regulation of immune system process
Regulates: positively regulates antigen processing and presentation
Child terms with annotated genes: positive regulation of antigen processing and presentation of peptide or polysaccharide antigen via MHC class II (2); positive regulation of antigen processing and presentation of peptide antigen (3); positive regulation of dendritic cell antigen processing and presentation (7); positive regulation of macrophage antigen processing and presentation (1)
